# PMC3708595-NIHMS474972-supplement-1.pdf-21-PRKG1 PRKG1

Organism: Homo sapiens
Source: Enrichr library Rummagene kinases
Set type: gene sets mined from supplementary tables of open-access papers
Resource: https://rummagene.com/

Genes (46):
ARHGAP44 ESRP1 KDM6A OBI1 PRKG1 PTEN PTPRG PTPRH PTPRK RAB3GAP2 RABGAP1 RALA RLF RLIM RORA RTL4 RUNX1 RYR2 RYR3 SCUBE3 SELP SF3A3 SLC22A12 SLC37A3 SLC9A4
SMARCA2 SMARCE1 SMR3B SPTBN1 STAM TANC1 TEX15 TLN1 TNN TNRC18 TOB1 TP53 TRIM39 TRPC4 TXNIP UCP2 USP35 WDR53 ZNF143 ZNF35 ZNF507

Study: PMC3708595
